REST 19997604 ChIP-ChIP NEURONS Mouse
Mus musculus, Enrichr library ChEA 2022

Study: PMID:19997604
Set type: target genes near binding peaks of a transcription factor in ChIP experiments
Resource: https://maayanlab.cloud/chea3/

Genes (1095):
Lamb2, Rnf130, Tnr, Gnaz, Ndufc1, Nme4, Lias, Atm, Rbm3, Mgat2, Lsg1, Dlx4, Galnt1, Tm9sf2, Adcy5, Dock3, Cmklr1, Acoxl, Adam21, Ptpn11, Rapgef6, Hexa, Exosc5, Cbl, Ilkap,
Pgbd5, Hsfy2, Kcnh2, Tjp1, Ubqln4, Luc7l, Tbc1d7, Lysmd2, Ptpn2, Hic2, Slc16a7, Bmp5, Lsm3, Zwint, Rassf6, Kif5b, Kifap3, Arf1, Rfwd3, Ddx3y, Glra2, Prtg, Mark3, Chml, Usp9y,
Gjc1, Tfg, Lmbrd1, Uroc1, Rttn, Wdr53, Asb11, Lamp1, Mtf2, Baz1b, Dad1, Letmd1, Akap9, Mcrs1, Nr0b1, Gna12, Igf1r, Prx, Lama1, Ddx56, Yrdc, Ranbp9, Sftpd, Nrarp, Spam1,
Maged1, Sult1e1, Ndufb4, Sox4, Edil3, Polr2b, Ap4s1, Zxdc, Pten, Cdk5r2, Golph3l, Asb9, B4galt2, Nr1d1, Slc6a4, Coq2, Cntn3, Nfkbiz, Usp30, Arl4c, Gtf3c1, Cd300c, Ptprs, Isoc1, Surf6,
Cuedc1, Map3k5, Ifna14, Zfyve27, Rnase10, Dcn, Rhoa, Rad23b, Xkr4, Bnc1, Kcnh7, Eml4, Wdr77, Ing3, Sypl2, Kcnh3, Ptpn4, Rara, Gfod1, Pex26, Wnt9a, Ube2b, Heph, Fkbp3, Zw10,
Dnm1l, Lrp10, Rpl32, Nktr, Dnajc16, Commd3, Ergic3, Polm, Ntsr1, Lmln, Foxj3, Pdss1, Hemk1, Grin2d, Tub, Angptl3, Sec23b, Vegfa, Cimap1c, Neo1, Mtfr1, Pigp, Tcfl5, Srpx2, Gfm2,
Ahcy, Mgat5b, Avpr1a, Trmt1, Khsrp, Pbx3, Rdm1, Pacs1, Med4, Rpl10a, Cse1l, Zmynd19, Pou2f1, Drd5, Gnb5, Khdrbs3, Fabp4, Gpr141, Casq2, Slc4a7, Dtnbp1, Itsn2, Muc13, Dapp1, Rgl1,
Tmcc2, Hoxb8, Pcsk1n, Bcl6, Slc38a2, Il1rn, Pdia3, Cntn1, Htr3a, Dand5, Bbs1, Armc8, Lin28b, Scrib, Dlx3, Gprasp1, Ndufb3, Efhb, Pura, Snca, Kctd8, Psat1, Ctnnd2, Mobp, Purb,
Nr3c1, Lman1, Taf9b, Plxnb1, Nrf1, Cxcl9, Rpl14, Pak2, Trpc7, Tmem60, Plekhf2, Ecm2, Ywhag, Pkib, Atp1b4, Ifna2, Adck1, Wdr25, Akt1, Foxd1, Tsc22d3, Kcnq3, Notch2, Dusp7, Cd163,
Blcap, Atp6v1e1, Ccnb2, Mtmr2, Cpt1c, Tpp2, Brcc3, Ppp1r1c, Serpina5, Exosc9, Lmod2, Nmbr, Lasp1, Srpk2, Top2b, Dsc2, Aldoc, Tbrg1, Nucks1, Ptpn1, Sms, Mapt, Ssbp1, Chrnb4, Ly96,
Gabrr1, Mrpl21, Gldn, Samd10, Mib1, Cst8, Snrpd3, Slc16a11, Rbm17, Zc3hc1, Aqp8, Rela, Cs, Srrm2, Stmn2, Gsc, Cog1, Tgfa, Sdf4, Slc12a2, Stac, Zranb1, C1galt1, Eif4g1, Armcx1,
Serpind1, Pola2, Cyp2e1, Il27ra, Cdk8, St8sia2, Top1, Tmem33, Fnbp1l, Arid5a, Hs6st3, Ppp3r1, Gck, Txnrd1, Ndufs7, Il21, Uxt, Seh1l, Zhx3, Fbxo5, Sf3a2, Rreb1, Nsf, Gnai3, Gfm1,
Epc2, Mcm8, Cel, Stk38l, Cyp19a1, Slc12a5, Siah2, Gpr174, Ppp2r5b, Ephx2, Tmed4, Amhr2, Edar, Nsmaf, Clec4f, Lox, Eef1g, Slc25a14, Arl8a, Jag1, Mtrf1l, Rprml, Ppp1r11, Dppa3, Slc16a1,
Slc31a2, Dync1h1, Pzp2, Tpsg1, Gphn, Dpm1, Slc35a4, Chrna5, Hmgn1, Rptn, Cirbp, Dtwd1, Mtmr9, Pkig, Bmp15, Nrip2, Rps9, Cd47, Psma3, Crebbp, Cdkn1b, Mcl1, Esd, Cacybp, Rps12,
Dusp2, Rngtt, Icam5, Anp32a, Rnf149, Camk2d, Map3k9, Polr3f, Slc9d1, Stx7, Atp11a, Acat2, Hes5, Ddx19b, Ube2j1, Cyp26a1, Tax1bp1, Ephb6, Cdc50b, Tmem64, Hs3st3a1, Wdr4, Esr1, Sidt2, Lif,
Tktl1, Mrps26, Cox7c, Pknox2, B3gat2, Myoz2, Apobec1, Polr2g, Rbp7, Clcc1, Krtap6-1, Hexim1, Tmprss11d, Sacm1l, Susd4, Clpx, C1qtnf2, Map3k11, Il1f10, Ing1, Krtap16-1, Gse1, Mapkapk2, Cdh2, Atrnl1, Ccni,
Ankrd40, Dyrk3, Tgm2, Dcp1a, Sgpp2, Mrpl16, Smarcc2, Alms1, Nr2e3, Dach2, Sorl1, Ubb, Stam, Adprh, Msrb2, Mbd6, Slc6a2, Fbxo34, Mtss1, Hat1, Sucnr1, Klrg1, Ptn, Araf, Cnot4,
Cryba4, Pdgfd, Fosb, Dpt, Rbm5, Pank3, Crygs, Usp7, Zfp2, Ddx31, Pafah1b1, Sec24c, Tiprl, Usp21, Metap2, Fgb, Smyd3, Scrg1, Prkcsh, S100g, Snx12, Ppp1r10, Zswim1, Zfyve16, Tob1,
Slc6a20b, Zp1, Smad2, Bmp1, Zdhhc2, Sesn2, Slc24a2, Il17f, Cp, Ptger1, Gpr157, Igsf1, Fen1, Efemp2, Ucp1, Mrpl1, Pmf1, Wipi2, Zfp91, Usp26, Sprr3, Krtap13-1, Slc30a1, Rpl31, Abcc4,
Ppa2, Palm, Bmper, Ehd1, Sin3b, Atp6v1b2, Socs5, Myo5b, Asb16, Gpsm2, Hbq1a, Ftmt, Rab18, Tmprss3, Aqr, Rbm12, Nt5m, Epm2a, Cebpb, Cep68, Ythdf1, Rps6ka5, Cox8c, Dnaja3, Rnf14,
Ttc14, Insig2, Itm2b, Fbxl15, Apoe, Arfgap3, Pcgf6, Spry2, Ctbp2, Tceal8, Mrpl55, Metap1, Kctd12, Nin, Asph, Fbn2, Srxn1, Papss1, Cdh22, Rabgap1, Prkg1, Creb3l3, Ahi1, Cdc42se2, Gabrg1,
En2, Scgn, Huwe1, Spint4, Tmem9b, Ufm1, Klrd1, Wtip, Birc6, Rdx, Nsun3, Pdgfb, Rbbp7, Nsdhl, Cd74, Ntsr2, Apln, Cycs, Lbh, Serinc1, Ywhae, Btn2a2, Krtap4-7, Thbs2, Rxfp1,
Leprot, Cachd1, Nap1l2, Stard3nl, Kcnip1, Rilp, Tchhl1, Pabpc5, Apof, Lrp1, Rybp, Sfpq, Gng4, Mbl2, Ascc1, Wdr33, Clcn2, Cdc42se1, Porcn, Rnmt, Arhgef18, Pawr, Foxa3, Fxyd4, Tdrd3,
Polr2j, Cpne3, Herc4, Mtmr6, Col8a1, Phc3, Cep135, Lpgat1, Frmd3, Gpc3, Optc, Erp29, Myh8, Sag, Cnot10, Bcor, Cpne4, Pdk1, Tmtc3, Lin7a, Eif4e3, Chuk, Nmt2, Tlx1, Lemd2,
Fmn1, Pln, Ank2, Adam2, Lmnb2, Fgf14, Tspan13, Slc16a13, Gpr158, Pard6b, Mrap, Igfbpl1, Myef2, Dpysl5, Slc27a5, Dus1l, Tmco1, Syt7, Nr1h4, Sntb1, Fyn, Slc25a28, Slc35b4, Aicda, Snrpe,
Arg1, Trim13, Abra, Serpina10, Bmp2, Cpsf1, Dpf2, Klhdc1, Mrgprx2, Tbc1d12, Pex7, Nr2f2, Nnat, Hprt1, Nxt2, Atpaf1, Sdccag8, Rpl7l1, Zdhhc16, Dhx34, Man1a2, Map3k2, Rpl10, Trat1, Ahrr,
Ifitm5, Abi1, Mfge8, Pgk2, Arhgef11, Tram2, Timm50, Cc2d1b, Fhad1, Fars2, Rad23a, Actr8, Ube2d2a, Npepl1, Arid4b, Vdac3, Zbtb9, Dcun1d1, Fbxl5, Topors, Rbm15b, Fut9, Polr2a, P4hb, Ppil2,
Atp6v0c, Cnr1, Usf2, Bcl6b, Stat4, Mapk15, Panx1, Pde1a, Asns, Ccnb3, Mcam, Mthfd1, Rnd3, Cdk2ap1, Mmaa, Sox30, Atp9a, Supt16, Zswim5, Vps37a, Chic1, Phf10, Chpt1, Gnai1, Abt1,
Tmcc3, Klhl20, Imp3, P4ha2, Manea, Rad54l2, Map6d1, Lrrc20, Drd2, Ccdc82, Sestd1, Dnajb11, Aspn, Dus3l, Abcc10, Zbtb24, Pde7a, Xkr9, Allc, Dyrk1a, Actg1, Egfr, Snap25, Prl3d1, Tbca,
Efs, Sprr1b, Lgals3bp, Sf1, Hrk, Ccna2, Rasgef1c, Sprr2d, Veph1, Dync1i1, CLCA4, P2ry10, Nagpa, Clptm1, Dazap1, Mcf2, Celsr3, Wsb2, Tnfrsf18, Trex2, Psma4, Cidea, Prima1, Taar9, Lrrfip1,
Slc7a11, Kera, Hfe, Hspe1, Batf, Ssbp2, Mfsd1, Rgs1, Pik3cb, Cpeb2, Nap1l3, Barx1, Pole, Fnbp4, Syvn1, Lef1, Avil, Il17d, Hnmt, Clec1b, Arhgap10, Ube2m, Htr2c, Klhl8, B4galt4,
Lce1m, Dcun1d5, Tram1l1, Unc45a, Zc3h8, Tesk2, Mal2, Ap3s1, Homer1, Cep78, Ehmt1, Chmp4b, Sh3bp4, Kif13a, Dmrt3, Sat1, Cdc42bpb, Fancl, Cacng2, Map4k1, Kcng3, Lrba, Il2rg, Grem2, Ubtd1,
Vav3, Wrnip1, Smarcc1, Gsk3b, Pdcd2, Fshb, Trpm3, Tfdp1, Gtf2a2, Rbms2, Lztr1, Hsf1, Luzp1, Pcdhb10, Prkar1b, Slc25a3, Klhl21, Rarb, Foxe1, Dhrs13, Cct6a, Nfatc2ip, Zcchc7, Tmpo, Bcas2,
Kcnu1, Stoml3, Klhl24, Mid1, Nek7, Tdg, Acsbg2, Alox15, Carf, Keap1, Tlk2, Ube2e1, Taf7, Chga, Mnat1, Samsn1, Tph2, Cpa3, Gpr21, Gmds, Errfi1, Cox6a1, Utf1, Pcdhb16, Rnf133,
Dffa, Nhlh2, Sulf2, Mlx, Mad2l1, Gnl3, Mrps27, Ormdl1, Fabp7, Lrrc40, Strap, Trim38, Tpk1, Htr1a, Actn4, Sprr2f, Rims2, Usp50, Sgta, Eif5a, Evl, Ccnf, Cadps, Fbxo8, Ccnl1,
Tex12, Pccb, Uts2, Adamdec1, Uvrag, Rassf3, Nrg4, Ddit4, Eef1e1, Nr2e1, Dner, Elp3, Kctd13, Sez6l2, Colec10, Mef2b, Ranbp3, Tbx22, Trps1, Bnip2, Bet1, Tbce, Cyp17a1, Rit1, Psd3,
Sorcs1, Actr1b, Gpm6a, Pim3, Snx19, Reep2, Bbs5, Wdr1, Mcm6, Hes7, Ap4m1, Hectd2, Psmd12, Gpm6b, Cox5a, Tbl1xr1, Cops8, Shox2, Vps37c, Sema4f, Ptgfrn, Iqsec3, Slc25a24, Zmat2, Cldn2,
Vip, Dock1, Uxs1, Fcho2, Gdpd1, Alg5, Mrpl35, Nol10, Nup62, Irx4, Cebpa, Mkrn3, Fbxl4, Glud1, Pfdn1, Galk2, Rhot1, Iqcc, Ring1, Slitrk5, Usp9x, Odc1, Tpp1, Myh10, Ttyh3,
Gatad2b, Slc44a3, Aig1, Ccdc7a, Npnt, Stk31, Wbp2, Ptprn, Uap1, Plek2, Thap3, Cdc50a, Tslp, Amelx, Pank2, Spsb1, Eps8, Tubb6, Polrmt, Cul1, Adam23, Fbxw7, Cd276, Fgd6, Gtf2f1,
Prps2, Cln3, Ralbp1, Stx12, Lilrb4a, Cox4i1, Fdft1, Foxo1, Snx16, Klf5, Snrpn, Ror2, Nek8, Pi4k2a, Dusp8, Rnf139, Cyp11a1, Atxn2, Trak1, Sav1, Prkar1a, Tlr7, Gipc1, Adra1b, Dync1li1,
Usp8, Rps27, Snx15, Rnf125, Chmp5, Ctsf, Mrpl45, Sqle, Alcam, Kcnk9, Ppp2r2c, Tspyl1, Klhl13, Anapc10, Yap1, Csnk1e, Ghitm, Pnma1, Zcchc14, Chmp2a, Repin1, Tmem69, Ppm1d, Foxc2, Trappc1,
Ptov1, Nf2, Paip1, Pcbp2, Crtap, Klrc2, Serinc3, Pou4f1, Rgs12, Syngr2, Prpf40b, Fntb, Ovol1, Dync2li1, Rab11fip2, Nenf, Ppp2r5a, Hps3, Zbtb1, Cysltr1, Jak3, Rcor3, Ms4a10, Zfhx4, Smurf1,
Map2k2, Ndrg4, Arrdc4, Tlr4, Plxnc1, Pcdh15, Scg3, Lhx8, Nup43, Paip2, Fcrl5, Ttc3, Tbc1d19, Stx16, Cops5, Tktl2, Nme7, Schip1, Btc, Rbmx2, Slc25a16, B3gat3, Rfc2, Ldb2, Cst11,
Gpr149, Dusp22, Tmtc4, Nudt10, P4ha1, Ric8b, Myom1, Npm1, Pofut2, Dhx29, Casp12, Frzb, Tsga10, Golt1b, Gemin6, Gbp4, Xpo4, Cdh4, Dhx36
